GO term: iron ion binding
Species: Candida albicans SC5314
Database: Gene Ontology annotations
Description: Binding to an iron (Fe) ion.
Identifier: GO:0005506
Synonyms: iron binding
Parent terms: is a transition metal ion binding
Child terms with annotated genes: ferrous iron binding (5); ferric iron binding (3)
Aspect: molecular function
Evidence codes: IBA biological aspect of ancestor; IEA electronic annotation; ISS sequence or structural similarity

Genes annotated directly (2):
- FTR1 (high-affinity iron permease): enables, ISS PMID:10807578
- FTR2 (Ftr2p): enables, ISS PMID:10807578

Genes annotated directly: enables, IEA (27):
ALK2 ALK6 ALK8 CAALFM_C200600CA CAALFM_C201230WA CAALFM_C207250CA CAALFM_C400290CA CAALFM_C404360WA CAALFM_C407040WA CAALFM_C502920WA CAALFM_C504120CA CAALFM_C603600CA CAALFM_CR00220WA CAALFM_CR05440WA CAALFM_CR07670WA CDG1 DIT2 ERG11 ERG25 ERG251 ERG3 ERG5 GLT1 HQD2 OFD1
SCS7 SUR2

Genes annotated directly: enables, IBA (7):
CAALFM_C201060CA KTI11 THI4 RLI1 ISA2 OLE2 OLE1

Further genes annotated to more specific terms (4):
YFH1 TRR1 ISU1 CAALFM_C701150WA
